developmental and epileptic encephalopathy 99
Homo sapiens, Alliance of Genome Resources disease annotations

A developmental and epileptic encephalopathy characterized by onset of seizures in early childhood that has material basis in heterozygous mutation in the ATP1A3 gene on chromosome 19q13.

Identifier: DOID:0070385
Synonyms: DEE99; early infantile epileptic encephalopathy 99
Parent terms: is a autosomal dominant disease; is a developmental and epileptic encephalopathy
Evidence codes: IAGP association of genotype and phenotype

Associated genes (1):
- ATP1A3 (ATPase Na+/K+ transporting subunit alpha 3): implicated, IAGP
